Submucosal gland, Lung
Homo sapiens, singleCellBase

Papers: In Vitro and In Vivo Development of the Human Airway at Single-Cell Resolution
Tissue: Lung

Markers, PMID 32109386 (41):
- NOXO1 (NADPH oxidase organizer 1)
- EPHB3 (EPH receptor B3)
- BARX2 (BARX homeobox 2)
- ELAPOR1 (endosome-lysosome associated apoptosis and autophagy regulator 1)
- APIP (APAF1 interacting protein)
- SCGB3A1 (secretoglobin family 3A member 1)
- BLOC1S3 (biogenesis of lysosomal organelles complex 1 subunit 3)
- FOXC1 (forkhead box C1)
- SPDEF (SAM pointed domain containing ETS transcription factor)
- TTYH1 (tweety family member 1)
- WFDC2 (WAP four-disulfide core domain 2)
- EHF (ETS homologous factor)
- FAM3D (FAM3 metabolism regulating signaling molecule D)
- LTF (lactotransferrin)
- RPL36 (ribosomal protein L36)
- CCL28 (C-C motif chemokine ligand 28)
- CALML5 (calmodulin like 5)
- KRT23 (keratin 23)
- NDRG2 (NDRG family member 2)
- KRT7 (keratin 7)
- GABRP (gamma-aminobutyric acid type A receptor subunit pi)
- GLYATL2 (glycine-N-acyltransferase like 2)
- DSC2 (desmocollin 2)
- TENT5B (terminal nucleotidyltransferase 5B)
- SLC5A1 (solute carrier family 5 member 1)
- KCNN4 (potassium calcium-activated channel subfamily N member 4)
- INHBA (inhibin subunit beta A)
- ALDH1A3 (aldehyde dehydrogenase 1 family member A3)
- FABP7 (fatty acid binding protein 7)
- TSPAN8 (tetraspanin 8)
- TM4SF1 (transmembrane 4 L six family member 1)
- SOX9 (SRY-box transcription factor 9)
- GMDS (GDP-mannose 4,6-dehydratase)
- LA16c-380H5.4
- MIA (MIA SH3 domain containing)
- PHLDA1 (pleckstrin homology like domain family A member 1)
- SLCO1A2 (solute carrier organic anion transporter family member 1A2)
- SLPI (secretory leukocyte peptidase inhibitor)
- ZG16B (zymogen granule protein 16B)
- AZGP1 (alpha-2-glycoprotein 1, zinc-binding)
- MUC5B (mucin 5B, oligomeric mucus/gel-forming)
